vasculogenesis
Rattus norvegicus, Gene Ontology annotations

The differentiation of endothelial cells from progenitor cells during blood vessel development, and the de novo formation of blood vessels and tubes.

Identifier: GO:0001570
Synonyms: vascular morphogenesis
Parent terms: is a cell differentiation; part of blood vessel morphogenesis
Child terms with annotated genes: central nervous system vasculogenesis (5); cell migration involved in vasculogenesis (5); vasculogenesis involved in coronary vascular morphogenesis (5)
Aspect: biological process
Evidence codes: IBA biological aspect of ancestor; IDA direct assay; IEA electronic annotation; IEP expression pattern; ISO sequence orthology; ISS sequence or structural similarity; TAS traceable author statement

Genes annotated directly (26):
- Aplnr (apelin receptor): involved in, ISS; IEA; ISO
- Tie1 (tyrosine kinase with immunoglobulin-like and EGF-like domains 1): involved in, IDA PMID:10474040
- Cfc1 (cryptic, EGF-CFC family member 1): involved in, IBA
- Rasa1 (RAS p21 protein activator 1): involved in, ISS
- Wt1 (WT1 transcription factor): acts upstream of or within, ISO | involved in, ISS
- Tgfbr2 (transforming growth factor, beta receptor 2): involved in, IEP PMID:9507219; IEA; ISO
- Eng (endoglin): acts upstream of or within, ISO | involved in, ISO
- Rasip1 (Ras interacting protein 1): involved in, IEA; ISO
- Ackr3 (atypical chemokine receptor 3): involved in, IEA
- Ccm2 (CCM2 scaffold protein): acts upstream of or within, ISO | involved in, IBA; IEA; ISO
- Apela (apelin receptor early endogenous ligand): involved in, ISS; IEA
- Tek (TEK receptor tyrosine kinase): involved in, TAS PMID:10969034; ISO
- Egfl8 (EGF-like-domain, multiple 8): involved in, IBA
- Shh (sonic hedgehog signaling molecule): acts upstream of or within, ISO | involved in, ISS
- Kdr (kinase insert domain receptor): acts upstream of or within, ISO | involved in, ISS; ISO
- Has2 (hyaluronan synthase 2): involved in, ISS; IEA; ISO
- Sox17 (SRY-box transcription factor 17): acts upstream of or within, ISO | involved in, IBA
- Nrp1 (neuropilin 1): involved in, IBA
- Tgfb1 (transforming growth factor, beta 1): involved in, IEA; ISO
- Cripto (cripto, EGF-CFC family member): acts upstream of or within, ISO | involved in, IBA
- Egfl7 (EGF-like-domain, multiple 7): involved in, ISS; IBA; ISO
- Gdf2 (growth differentiation factor 2): involved in, IEA; ISO
- Sox18 (SRY-box transcription factor 18): acts upstream of or within, ISO | involved in, IBA
- Ramp2 (receptor activity modifying protein 2): involved in, ISS; ISO
- Itgav (integrin subunit alpha V): involved in, IEP PMID:12926533
- Glmn (glomulin, FKBP associated protein): involved in, IBA; IEA; ISO

Genes annotated directly: acts upstream of or within, ISO (46):
Abcg2 Amot Brpf1 Capsl Cav1 Cited1 Cited2 Ctnnb1 Epha2 Fbxw7 Foxf1 Foxm1 Fzd4 Gjc1 Hdac7 Heg1 Hey1 Hey2 Hhex Hoxa13 Junb Myo18b Myo1e Myocd Nkx2-5
Ntrk2 Pitx2 Ptk2 Ptprj Qki Setd2 Sgpl1 Smarca4 Smo Tbxt Tead2 Tgfbr3 Tiparp Tmem100 Tnni3 Wars2 Yap1 Zfp36l1 Zfp950l8 Zfpm2 Zmiz1

Genes annotated directly: involved in, ISO (6):
Adm Cul7 Enpp1 Itgb8 Npr2 Paxip1

Further genes annotated to more specific terms (8):
Wnt7a, Mir1a-1, Rtn4, Mir1, Notch1, Pdgfrb, Wnt7b, Spred1
